Organism: Escherichia coli K-12
Source: Gene Ontology annotations
Aspect: biological process
Evidence codes: IMP mutant phenotype

Genes annotated directly (1):
- uhpT (hexose-6-phosphate:phosphate antiporter): acts upstream of or within, IMP PMID:5330662

Further genes annotated to more specific terms (2):
- glpT (sn-glycerol 3-phosphate:phosphate antiporter)
- uhpC (inner membrane protein sensing glucose-6-phosphate)

GO term: hexose phosphate transport
The directed movement of hexose phosphate into, out of or within a cell, or between cells, by means of some agent such as a transporter or pore.
Identifier: GO:0015712
Parent terms: is a organophosphate ester transport; is a carbohydrate derivative transport
Child terms with annotated genes: glucose-6-phosphate transport (3)
